Cl-amidine
Homo sapiens, Probes & Drugs

Targets (9):
- PDE4D (phosphodiesterase 4D): biochemical pActivity 5.23
- PADI3 (peptidyl arginine deiminase 3): inhibitor; covalent; biochemical pActivity 4.88
- PADI6 (peptidyl arginine deiminase 6): biochemical pActivity 4.9
- PADI1 (peptidyl arginine deiminase 1): biochemical pActivity 5.15
- PADI2 (peptidyl arginine deiminase 2): biochemical pActivity 4.77
- PDE4C (phosphodiesterase 4C): biochemical pActivity 5.23
- PADI4 (peptidyl arginine deiminase 4): inhibitor; covalent; biochemical pActivity 5.23; cellular pActivity 5.22
- PDE4B (phosphodiesterase 4B): biochemical pActivity 5.23
- PDE4A (phosphodiesterase 4A): biochemical pActivity 5.23
